# dol-P-Man:Man(7)GlcNAc(2)-PP-Dol alpha-1,6-mannosyltransferase activity

Organism: Drosophila melanogaster
Source: Gene Ontology annotations
Aspect: molecular function
Evidence codes: IEA electronic annotation; ISS sequence or structural similarity

Catalysis of the reaction: an alpha-D-Man-(1->2)-alpha-D-Man-(1->2)-alpha-D-Man-(1->3)-[alpha-D-Man-(1->2)-alpha-D-Man-(1->3)-alpha-D-Man-(1->6)]-beta-D-Man-(1->4)-beta-D-GlcNAc-(1->4)-alpha-D-GlcNAc-diphospho-di-trans,poly-cis-dolichol + a di-trans,poly-cis-dolichyl beta-D-mannosyl phosphate = an alpha-D-Man-(1->2)-alpha-D-Man-(1->2)-alpha-D-Man-(1->3)-[alpha-D-Man-(1->2)-alpha-D-Man-(1->3)-[alpha-D-Man-(1->6)]-alpha-D-Man-(1->6)]-beta-D-Man-(1->4)-beta-D-GlcNAc-(1->4)-alpha-D-GlcNAc-diphospho-di-trans,poly-cis-dolichol + a di-trans,poly-cis-dolichyl phosphate + H+.

Genes annotated directly (1):
- Alg12 (Alg12 alpha-1,6-mannosyltransferase): enables, IEA; ISS

Identifier: GO:0052917
Synonyms: dolichyl-P-mannose:Man(7)GlcNAc(2)-PP-dolichyl mannosyltransferase activity; dolichyl-pyrophosphate Man7GlcNAc2 alpha-1,6-mannosyltransferase activity
Parent terms: is a alpha-1,6-mannosyltransferase activity; is a GlcNAc(2)-PP-Dol mannosyltransferase activity
